Organism: Bos taurus
Source: Gene Ontology annotations
Aspect: cellular component
Evidence codes: IBA biological aspect of ancestor; IEA electronic annotation; ISS sequence or structural similarity

Genes annotated directly (4):
- AIF1 (allograft inflammatory factor 1): located in, ISS; IEA
- RAB11FIP2 (RAB11 family interacting protein 2): is active in, IBA | located in, IEA
- AGER (advanced glycosylation end-product specific receptor): located in, IEA; ISS
- RACK1 (receptor for activated C kinase 1): located in, ISS

Genes annotated directly: located in, IEA (16):
ABCA7, ADGRB1, AIF1L, ANXA1, ARHGAP12, ARHGAP25, CDC42SE2, CORO1A, DNM2, MEGF10, MYO1G, RAB31, RAC1, SH3BP1, SNX5, TICAM2

GO term: phagocytic cup
An invagination of the cell membrane formed by an actin dependent process during phagocytosis. Following internalization it is converted into a phagosome.
Identifier: GO:0001891
Parent terms: is a cellular anatomical structure; part of plasma membrane
